Disease: Carcinoma breast stage I
Species: Homo sapiens
Database: DisGeNET, all sources
UMLS: C0278485
Class: Neoplastic Process

Score below 0.1, mostly text-mined (8):
ERBB2, BRCA1, CEACAM5, CYP19A1, ESR1, TERT, HPSE, MIR195
